16269079-Table1
Homo sapiens, Harmonizome dataset GeneSigDB Published Gene Signatures

Study: PMID:16269079
Link: http://genesigdb.org/genesigdb/signaturedetail.jsp?signatureId=16269079-Table1
Set type: PubMedID
Association: gene-PubMedID associations by PubMedID of publication reporting gene signature
Measurement: association by data aggregation

Genes (35):
BMI1, BTG1, CCNA1, CCNB1, CCNE1, CCNF, CDC20, CDC25B, CDC6, CDK1, CDKN1A, CENPA, CENPE, CENPF, CRYBG1, DUSP4, E2F1, GFI1, HMMR, JUN, KIF22, KIF2C, KIFC1, KPNA2, LMNB1,
MKI67, MYB, NCAPD2, NCAPH, PLK1, TOP2A, TROAP, TTK, UBE2C, UNG
